Gene set: map4
Organism: Homo sapiens
Source: Harmonizome dataset GeneRIF Biological Term Annotations
Set type: biological term
Association: gene-biological term associations from literature-supported statements describing functions of genes
Measurement: association by literature curation
microtubule-associated protein 4. The protein encoded by this gene is a major non-neuronal microtubule-associated protein. This protein contains a domain similar to the microtubule-binding domains of neuronal microtubule-associated protein (MAP2) and microtubule-associated protein tau (MAPT/TAU). This protein promotes microtubule assembly, and has been shown to counteract destabilization of interphase microtubule catastrophe promotion. Cyclin B was found to interact with this protein, which targets cell division cycle 2 (CDC2) kinase to microtubules. The phosphorylation of this protein affects microtubule properties and cell cycle progression. Multiple transcript variants encoding different isoforms have been found for this gene. [provided by RefSeq, Aug 2008] (NCBI Entrez Gene Database, 4134)

Genes (9):
BIRC5, CLASP1, DNAL1, DYNLT1, MAP4, PRKACA, STMN1, TP53, VDAC1
